Organism: Schizosaccharomyces pombe
Source: Gene Ontology annotations
Aspect: biological process
Evidence codes: IBA biological aspect of ancestor

Genes annotated directly: involved in, IBA (6):
yox1, gsk31, gsk3, phx1, mat3-Mc, mat1-Mc

Further genes annotated to more specific terms (50):
- spn6 (septin Spn6)
- spn5 (meiotic septin Spn5)
- meu14 (sporulation specific PIL domain protein Meu14)
- mde3 (serine/threonine protein kinase Mde3)
- aah3 (GPI-anchored glycosyl hydrolase family 13 protein)
- tps1 (alpha,alpha-trehalose-phosphate synthase (UDP-forming))
- spo14 (GDP/GTP exchange factor Spo14)
- sar1 (Arf family GTPase SAR1)
- mug27 (protein kinase Mug27/Slk1)
- cam1 (calmodulin)
- vps5 (retromer complex subunit Vps5)
- spo3 (sporulation protein Spo3)
- mde10 (ADAM family peptidase Mde10)
- vps1301 (lipid transfer protein)
- rgf2 (RhoGEF for Rho1 Rgf2)
- mok13
- dlc2 (dynein light chain Dlc2)
- cda1 (chitin deacetylase Cda1)
- bgs2 (spore wall 1,3-beta-glucan synthase catalytic subunit Bgs2)
- ypt3 (Rab11 family GTPase Ypt3)
- ntp1 (alpha,alpha-trehalase Ntp1)
- sec8 (exocyst complex subunit Exo4)
- mug65 (spore wall assembly protein)
- pik3 (phosphatidylinositol 3-kinase Pik3)
- pit1 (serine/threonine protein kinase Pit1)
- spo7 (ArfGEF Spo7)
- gas4 (1,3-beta-glucanosyltransferase Gas4)
- chs1 (chitin synthase I)
- vps17 (retromer complex subunit Vps17)
- syb1 (synaptobrevin family receptor)
- spo15 (mitotic and meiotic spindle pole body protein, gamma tubulin complex linker-related Spo15)
- npg1 (GTPase regulator)
- spo20 (phosphatidylinositol/phosphatidylcholine transfer protein Spo20)
- mok12 (spore wall alpha-1,3-glucan synthase Mok12)
- ypt2 (GTPase Ypt2)
- hse1 (ESCRT-0 subunit protein HSE1)
- spo2 (protein Spo2)
- dms1 (protein Dms1)
- mok14 (spore wall alpha-1,4-glucan synthase, meiotic Mok14)
- sec9 (protein transport protein)
- psy1 (plasma membrane SNARE Psy1)
- mug56 (spore wall assembly protein)
- spn2 (septin spn2)
- meu10 (GPI-anchored protein Meu10)
- cam2 (myosin I light chain Cam2)
- spn7 (meiotic septin Spn7)
- sec2 (guanyl-nucleotide exchange factor Sec2)
- spo13 (protein Spo13)
- sst4 (ESCRT 0 complex subunit sst4)
- isp3 (protein isp3)

GO term: cell differentiation
The cellular developmental process in which a relatively unspecialized cell, e.g. embryonic or regenerative cell, acquires specialized structural and/or functional features that characterize a specific cell. Differentiation includes the processes involved in commitment of a cell to a specific fate and its subsequent development to the mature state.
Identifier: GO:0030154
Parent terms: is a cellular developmental process
Child terms with annotated genes: cell development (50)
